RNA-binding protein and cell line: SF3B1 K562
Species: Homo sapiens
Database: ENCODE eCLIP, as collected in the RBP Gene Set Collection v1.0
Content: genes whose RNA carries reproducible eCLIP peaks of the protein in the named cell line

Bound RNAs (14):
RNU2-4P SNRNP70 SRRM2 SLC25A37 FAM178B RNU2-2 RPS13 LENG8 HMGN2 RNU6-9 RNU12 VEGFA WDR74 LINC00910
